# mitochondrial membrane fission

Organism: Schizosaccharomyces pombe
Source: Gene Ontology annotations
Aspect: biological process
Evidence codes: EXP inferred from experiment; IMP mutant phenotype; ISS sequence or structural similarity; NAS non-traceable author statement

A process that is carried out at the cellular level which results in the separation of a single continuous mitochondrial membrane into two membranes and contributes to mitochondrial fission.

Genes annotated directly (4):
- atg44 (mitofissin Atg44): involved in, EXP PMID:37192628
- dnm1 (dynamin-related GTPase Dnm1): involved in, IMP (happens during mitotic M phase) PMID:19373772; IMP (happens during mitotic interphase) PMID:19373772
- fis1 (protein Fis1): involved in, ISS
- mdv1 (CCR4-Not complex subunit Caf4/Mdv1): involved in, NAS

Identifier: GO:0090149
Synonyms: membrane fission involved in mitochondrial fission; mitochondrial membrane scission
Parent terms: is a membrane fission; part of mitochondrial fission
